Organism: Homo sapiens
Source: DSigDB
Evidence: kinase inhibitor profiling, Roche panel

Targets (1):
- CDK8 (cyclin dependent kinase 8): Ki 2.51189 nM

Compound: Kinome_2518
